GO term: thiamine phosphate phosphatase activity
Species: Macaca mulatta
Database: Gene Ontology annotations
Description: Catalysis of the reaction: thiamine phosphate + H2O = thiamine + phosphate.
Identifier: GO:0042131
Synonyms: thiamin monophosphate phosphatase; thiamin phosphate phosphatase activity; ThMPase
Parent terms: is a phosphatase activity
Aspect: molecular function
Evidence codes: IEA electronic annotation

Genes annotated directly (1):
- ACP3 (acid phosphatase 3): enables, IEA
